Organism: Homo sapiens
Source: Human Phenotype Ontology gene annotations

Genes with this phenotype in their diseases (3):
- DOT1L (DOT1 like histone lysine methyltransferase): Nil-Deshwar neurodevelopmental syndrome (OMIM:621265, 1/5)
- WDR83OS (WD repeat domain 83 opposite strand): neurodevelopmental disorder with variable familial hypercholanemia (OMIM:621016, 6/8)
- ZRSR2 (zinc finger CCCH-type, RNA binding motif and serine/arginine rich 2): orofaciodigital syndrome 21 (OMIM:301132, 1/6)

Further genes annotated to more specific terms (1):
UNC45A

Phenotype: Low-grade vesicoureteral reflux
Vesicoureteral reflux without dilation of the renal calyces (Grade I-II).
Identifier: HP:0033733
Parent terms: is a Vesicoureteral reflux
Child terms with annotated genes: Grade II vesicoureteral reflux (1)
